Gene list: Promegestone
Species: Homo sapiens
Database: Harmonizome dataset CTD Gene-Chemical Interactions
Link: http://ctdbase.org/detail.go?type=chem&acc=D011397
Set type: chemical
Association: gene-chemical associations by manual literature curation
Measurement: association by literature curation

Genes (16):
- AR (androgen receptor)
- SP1 (Sp1 transcription factor)
- MAPK1 (mitogen-activated protein kinase 1)
- ZNF366 (zinc finger protein 366)
- SMARCE1 (SWI/SNF related BAF chromatin remodeling complex subunit E1)
- AREG (amphiregulin)
- MAPK3 (mitogen-activated protein kinase 3)
- SMARCA2 (SWI/SNF related BAF chromatin remodeling complex subunit ATPase 2)
- SP3 (Sp3 transcription factor)
- ARID1A (AT-rich interaction domain 1A)
- ELF5 (E74 like ETS transcription factor 5)
- VDR (vitamin D receptor)
- NR3C1 (nuclear receptor subfamily 3 group C member 1)
- PGR (progesterone receptor)
- AKT1 (AKT serine/threonine kinase 1)
- SMARCA4 (SWI/SNF related BAF chromatin remodeling complex subunit ATPase 4)
